Organism: Homo sapiens
Source: Enrichr library PheWeb 2019
Set type: genes mapped to variants associated with a trait
Resource: http://pheweb.sph.umich.edu/

Genes (24):
- MAST2 (microtubule associated serine/threonine kinase 2)
- FAM131C (family with sequence similarity 131 member C)
- TXNL1 (thioredoxin like 1)
- CITED2 (Cbp/p300 interacting transactivator with ED-rich tail 2)
- TMEM64 (transmembrane protein 64)
- TBC1D10B (TBC1 domain family member 10B)
- LINC02875 (long independently transcribed non-coding RNA 2875)
- TWIST2 (twist family bHLH transcription factor 2)
- AJAP1 (adherens junctions associated protein 1)
- C8orf48 (chromosome 8 open reading frame 48)
- SLC12A1 (solute carrier family 12 member 1)
- PIK3R3 (phosphoinositide-3-kinase regulatory subunit 3)
- PHACTR3 (phosphatase and actin regulator 3)
- SQOR (sulfide quinone oxidoreductase)
- LZTS1 (leucine zipper tumor suppressor 1)
- BCAT1 (branched chain amino acid transaminase 1)
- KCNN2 (potassium calcium-activated channel subfamily N member 2)
- VRK2 (VRK serine/threonine kinase 2)
- TBX4 (T-box transcription factor 4)
- PRIMPOL (primase and DNA directed polymerase)
- F3 (coagulation factor III, tissue factor)
- ZBTB20 (zinc finger and BTB domain containing 20)
- CASP3 (caspase 3)
- MYBPHL (myosin binding protein H like)

Set: Sinoatrial node dysfunction (Bradycardia)
